Organism: Danio rerio
Source: Gene Ontology annotations
Aspect: biological process
Evidence codes: IBA biological aspect of ancestor; IEA electronic annotation

Genes annotated directly (4):
- fscn1b (fascin actin-bundling protein 1b): involved in, IBA; IEA
- lcp1 (lymphocyte cytosolic protein 1 (L-plastin)): involved in, IEA; IBA
- pls1 (plastin 1 (I isoform)): involved in, IEA; IBA
- pls3 (plastin 3 (T isoform)): involved in, IEA; IBA

Genes annotated directly: involved in, IBA (9):
- si:ch211-236d3.4 (si:ch211-236d3.4)
- lima1b (LIM domain and actin binding 1b)
- aif1l (allograft inflammatory factor 1 like)
- baiap2l1b (BAR/IMD domain containing adaptor protein 2 like 1b)
- baiap2l2b (BAR/IMD domain containing adaptor protein 2 like 2b)
- baiap2l1a (BAR/IMD domain containing adaptor protein 2 like 1a)
- si:ch211-218o21.4 (si:ch211-218o21.4)
- limd2 (LIM domain containing 2)
- baiap2a (BAR/IMD domain containing adaptor protein 2a)

Further genes annotated to more specific terms (8):
- arhgef11 (Rho guanine nucleotide exchange factor 11)
- sdc4 (syndecan 4)
- spire2 (spire-type actin nucleation factor 2)
- itgb5 (integrin subunit beta 5)
- marchf7 (membrane-associated ring finger (C3HC4) 7)
- fam171a1 (family with sequence similarity 171 member A1)
- spire1a (spire-type actin nucleation factor 1a)
- rhoac (ras homolog gene family, member Ac)

GO term: actin filament bundle assembly
The assembly of actin filament bundles; actin filaments are on the same axis but may be oriented with the same or opposite polarities and may be packed with different levels of tightness.
Identifier: GO:0051017
Parent terms: is a cellular component assembly; is a actin filament bundle organization
Child terms with annotated genes: contractile actin filament bundle assembly (6); parallel actin filament bundle assembly (2)
